Organism: Homo sapiens
Source: miEAA, NPInter mature

microRNAs (150):
hsa-miR-4275, hsa-miR-582-3p, hsa-miR-16-2-3p, hsa-miR-570-3p, hsa-miR-548b-3p, hsa-miR-34b-3p, hsa-miR-383-5p, hsa-miR-493-3p, hsa-miR-527, hsa-miR-802, hsa-miR-186-3p, hsa-miR-3184-5p, hsa-miR-1244, hsa-miR-1910-5p, hsa-miR-381-3p, hsa-miR-150-3p, hsa-miR-557, hsa-miR-205-3p, hsa-miR-653-5p, hsa-miR-181c-3p, hsa-miR-142-3p, hsa-miR-324-3p, hsa-miR-607, hsa-miR-338-3p, hsa-miR-513a-3p,
hsa-miR-6884-5p, hsa-miR-27a-3p, hsa-miR-4283, hsa-miR-641, hsa-miR-23c, hsa-miR-105-3p, hsa-miR-545-3p, hsa-miR-760, hsa-miR-323a-3p, hsa-miR-411-3p, hsa-miR-3133, hsa-miR-99a-3p, hsa-miR-2053, hsa-miR-141-3p, hsa-miR-548c-3p, hsa-miR-1267, hsa-miR-4262, hsa-miR-664a-3p, hsa-miR-370-3p, hsa-miR-27b-3p, hsa-miR-203a-3p, hsa-miR-380-3p, hsa-miR-200a-3p, hsa-miR-30e-3p, hsa-miR-3182,
hsa-miR-371a-3p, hsa-miR-30d-3p, hsa-miR-10b-3p, hsa-miR-589-3p, hsa-miR-921, hsa-miR-550a-3p, hsa-miR-1225-3p, hsa-miR-655-3p, hsa-miR-99b-3p, hsa-miR-138-1-3p, hsa-miR-563, hsa-miR-943, hsa-miR-130b-3p, hsa-miR-144-3p, hsa-miR-3159, hsa-miR-15b-5p, hsa-miR-543, hsa-miR-1237-3p, hsa-miR-302a-3p, hsa-miR-485-3p, hsa-miR-449b-3p, hsa-miR-145-3p, hsa-miR-361-3p, hsa-miR-181a-3p, hsa-miR-651-5p,
hsa-miR-624-3p, hsa-miR-375-3p, hsa-miR-195-3p, hsa-miR-34c-5p, hsa-miR-548n, hsa-miR-181d-5p, hsa-miR-494-3p, hsa-miR-138-2-3p, hsa-miR-340-3p, hsa-miR-3143, hsa-miR-542-3p, hsa-miR-200b-3p, hsa-miR-23b-3p, hsa-miR-2054, hsa-miR-30c-1-3p, hsa-miR-23a-3p, hsa-miR-508-3p, hsa-miR-297, hsa-miR-449c-3p, hsa-miR-629-3p, hsa-miR-1252-5p, hsa-miR-519e-3p, hsa-miR-4272, hsa-miR-552-3p, hsa-miR-600,
hsa-miR-4282, hsa-miR-551b-3p, hsa-miR-384, hsa-miR-423-3p, hsa-miR-489-3p, hsa-miR-503-3p, hsa-miR-499a-3p, hsa-miR-449a, hsa-miR-507, hsa-miR-762, hsa-miR-200c-3p, hsa-miR-942-5p, hsa-miR-32-3p, hsa-miR-1323, hsa-miR-2115-3p, hsa-miR-369-3p, hsa-miR-30b-3p, hsa-miR-568, hsa-miR-342-3p, hsa-miR-130a-3p, hsa-miR-34a-3p, hsa-miR-424-3p, hsa-miR-3202, hsa-miR-1284, hsa-miR-548o-3p,
hsa-miR-4305, hsa-miR-4330, hsa-miR-382-3p, hsa-miR-567, hsa-miR-300, hsa-miR-101-3p, hsa-miR-5590-3p, hsa-miR-515-3p, hsa-miR-16-1-3p, hsa-miR-548l, hsa-miR-645, hsa-miR-1283, hsa-miR-181b-5p, hsa-miR-26a-1-3p, hsa-miR-514a-3p, hsa-miR-497-3p, hsa-miR-518a-3p, hsa-miR-885-3p, hsa-miR-708-3p, hsa-miR-424-5p, hsa-miR-541-3p, hsa-miR-29b-1-5p, hsa-miR-409-3p, hsa-miR-514b-3p, hsa-miR-30a-3p

microRNA set: PUM1
